Organism: Xenopus tropicalis
Source: Alliance of Genome Resources disease annotations
Evidence codes: IEA electronic annotation

Associated genes (2):
- zrsr2 (zinc finger (CCCH type), RNA binding motif and serine/arginine rich 2): implicated via orthology, IEA based on ZRSR2 (Hsa)
- nqo1 (NAD(P)H dehydrogenase, quinone 1): implicated via orthology, IEA based on NQO1 (Hsa)

Further genes annotated to more specific terms (57):
- gata1 (GATA binding protein 1)
- LOC100485140 (trifunctional purine biosynthetic protein adenosine-3)
- bnip1 (BCL2/adenovirus E1B 19kDa interacting protein 1)
- rai1 (retinoic acid induced 1)
- itsn2 (intersectin 2)
- napb (NSF attachment protein beta)
- pofut2 (protein O-fucosyltransferase 2)
- dscam (Down syndrome cell adhesion molecule)
- meis3 (Meis homeobox 3)
- mmp9.2 (matrix metallopeptidase 9 gene 2)
- pcnt (pericentrin)
- fxr1 (FMR1 autosomal homolog 1)
- gart (phosphoribosylglycinamide formyltransferase, phosphoribosylglycinamide synthetase, phosphoribosylaminoimidazole synthetase)
- ctss (cathepsin S)
- reln (reelin)
- pknox2 (PBX/knotted 1 homeobox 2)
- rcan2 (regulator of calcineurin 2)
- snap25 (synaptosome associated protein 25kDa)
- dop1a (DOP1 leucine zipper like protein A)
- ihh (indian hedgehog)
- arpc4 (actin related protein 2/3 complex subunit 4)
- tuba1cl (tubulin alpha 1c like gene 1)
- dyrk2 (dual specificity tyrosine phosphorylation regulated kinase 2)
- pknox1 (PBX/knotted 1 homeobox 1)
- meis2 (Meis homeobox 2)
- dcc (DCC netrin 1 receptor)
- srsf4 (serine/arginine-rich splicing factor 4)
- dbn1 (drebrin 1)
- fmr1 (fragile X messenger ribonucleoprotein 1)
- ercc3 (excision repair cross-complementation group 3)
- neo1 (neogenin 1)
- meis1 (Meis homeobox 1)
- timp1 (TIMP metallopeptidase inhibitor 1)
- synj2 (synaptojanin 2)
- ercc2 (excision repair cross-complementation group 2)
- dscaml1 (Down syndrome cell adhesion molecule like 1)
- mthfd1 (methylenetetrahydrofolate dehydrogenase (NADP+ dependent) 1, methenyltetrahydrofolate cyclohydrolase, formyltetrahydrofolate synthetase)
- brip1 (BRCA1 interacting DNA helicase 1)
- frx1l (FMR1 autosomal homolog 1)
- itsn1 (intersectin 1)
- rplp0 (ribosomal protein, large, P0)
- dyrk1a (dual specificity tyrosine-(Y)-phosphorylation regulated kinase 1A)
- hnmt (histamine N-methyltransferase)
- hspd1 (heat shock protein family D (Hsp60) member 1)
- sod1 (superoxide dismutase 1)
- rcan1 (regulator of calcineurin 1)
- gdi2 (GDP dissociation inhibitor 2)
- dyrk1a.2 (dual-specificity tyrosine-(Y)-phosphorylation regulated kinase 1A, gene 2)
- mthfr (methylenetetrahydrofolate reductase (NAD(P)H))
- mecp2 (methyl-CpG binding protein 2)
- tuba1cl.3 (tubulin alpha 1c like, gene 3)
- actr1a (ARP1 actin related protein 1 homolog A)
- cbs (cystathionine-beta-synthase)
- fabp3 (fatty acid binding protein 3)
- synj1 (synaptojanin 1)
- dyrk3 (dual specificity tyrosine-(Y)-phosphorylation regulated kinase 3)
- LOC100497157 (tubulin alpha-1A chain)

Disease: chromosomal duplication syndrome
A chromosomal disease that has material basis in extra copies of a chromosomal region.
Identifier: DOID:0060429
Synonyms: chromosomal duplication; chromosomal duplications; chromosome duplication; chromosome duplications
Parent terms: is a chromosomal disease; is a syndrome; is a Chromosome Aberrations
Child terms with annotated genes: syndromic X-linked intellectual disability Lubs type (1); syndactyly type 1 (1); Trisomy (55)
